Organism: Xenopus laevis
Source: Gene Ontology annotations
Aspect: molecular function
Evidence codes: IEA electronic annotation; IMP mutant phenotype; ISS sequence or structural similarity

Genes annotated directly (3):
- setdb1.L (SET domain bifurcated 1 L homeolog): enables, ISS; IEA
- tp53.L (tumor protein p53 L homeolog): enables, IMP (part of positive regulation of transcription by RNA polymerase II) PMID:17727835; ISS; ISS (part of positive regulation of transcription by RNA polymerase II)
- gtf2b.L (general transcription factor 2B L homeolog): enables, ISS; IEA

Genes annotated directly: enables, ISS (13):
- myod1.L (myogenic differentiation 1 L homeolog)
- dhx9.L (DEAH-box helicase 9 L homeolog)
- ezh2.L (enhancer of zeste 2 polycomb repressive complex 2 subunit L homeolog)
- myod1.S (myogenic differentiation 1 S homeolog)
- znf750.L (zinc finger protein 750 L homeolog)
- foxc2.S (forkhead box C2 S homeolog)
- bmi1.L (BMI1 proto-oncogene, polycomb ring finger L homeolog)
- ezh2.S (enhancer of zeste 2 polycomb repressive complex 2 subunit S homeolog)
- bmi1.S (BMI1 proto-oncogene, polycomb ring finger S homeolog)
- egr1.L (early growth response 1 L homeolog)
- gtf2f1.L (general transcription factor IIF subunit 1 L homeolog)
- egr1.S (early growth response 1 S homeolog)
- foxc2.L (forkhead box C2 L homeolog)

Genes annotated directly: enables, IEA (4):
gtf2b.S, rbl1.L, rbl1.S, setdb1.S

GO term: promoter-specific chromatin binding
Binding to a section of chromatin that is associated with gene promoter sequences of DNA.
Identifier: GO:1990841
Parent terms: is a chromatin binding
